Organism: Homo sapiens
Source: miEAA, miRPathDB GO Biological process mature

microRNAs (7):
hsa-miR-4716-3p, hsa-miR-4723-5p, hsa-miR-6794-5p, hsa-miR-6825-5p, hsa-miR-6870-5p, hsa-miR-7109-5p, hsa-miR-7111-5p

microRNA set: positive regulation of miRNA mediated inhibition of translation
